# Palmoplantar Hyperkeratosis and True Hermaphroditism

Organism: Rattus norvegicus
Source: Rat Genome Database disease ontology annotations
Evidence codes: ISO sequence orthology

Genes annotated directly (1):
- Rspo1 (R-spondin 1): ISO from ClinVar

Identifier: DOID:9004267
Parent terms: is a 46,XX sex reversal; is a palmoplantar keratosis
